Organism: Mus musculus
Source: Alliance of Genome Resources curated wild-type expression
Aspect: anatomical structure

Genes expressed here (1):
- Hoxa11 (homeobox A11): (TS28, knock-in reporter) PMID:34010606

Structure: joint fibrous capsule
Identifier: EMAPA:37621
Parent terms: part of synovial joint
